# PD170021

Organism: Homo sapiens
Source: Probes & Drugs

Targets (4):
- BTK (Bruton tyrosine kinase): cellular pActivity 6.36
- EGFR (epidermal growth factor receptor): cellular pActivity 5.7
- ITK (IL2 inducible T cell kinase): covalent; biochemical pActivity 8.11; cellular pActivity 8.11
- JAK3 (Janus kinase 3): cellular pActivity 8.43
